Organism: Homo sapiens
Source: Harmonizome dataset TargetScan Predicted Conserved microRNA Targets
Set type: microRNA
Association: target gene-microRNA associations predicted using conserved miRNA seed sequences
Measurement: association by computational motif search

Genes (50):
- KCNA5 (potassium voltage-gated channel subfamily A member 5)
- CSDE1 (cold shock domain containing E1)
- EBF1 (EBF transcription factor 1)
- TLX3 (T cell leukemia homeobox 3)
- PLEKHO2 (pleckstrin homology domain containing O2)
- HES1 (hes family bHLH transcription factor 1)
- RANBP10 (RAN binding protein 10)
- GGNBP2 (gametogenetin binding protein 2)
- ZNF395 (zinc finger protein 395)
- MTUS2 (microtubule associated scaffold protein 2)
- FBXO34 (F-box protein 34)
- GPR88 (G protein-coupled receptor 88)
- PDCD10 (programmed cell death 10)
- KPNB1 (karyopherin subunit beta 1)
- ASCC2 (activating signal cointegrator 1 complex subunit 2)
- INHBB (inhibin subunit beta B)
- PRP4K (pre-mRNA processing factor kinase PRP4K)
- EDC3 (enhancer of mRNA decapping 3)
- NACC1 (nucleus accumbens associated 1)
- WDR26 (WD repeat domain 26)
- ZBTB18 (zinc finger and BTB domain containing 18)
- IRF1 (interferon regulatory factor 1)
- USP31 (ubiquitin specific peptidase 31)
- RBM14 (RNA binding motif protein 14)
- CDH11 (cadherin 11)
- REPIN1 (replication initiator 1)
- ANK3 (ankyrin 3)
- DENND11 (DENN domain containing 11)
- SDCBP (syndecan binding protein)
- MBOAT2 (membrane bound glycerophospholipid O-acyltransferase 2)
- THTPA (thiamine triphosphatase)
- PHLDB1 (pleckstrin homology like domain family B member 1)
- MAEA (macrophage erythroblast attacher, E3 ubiquitin ligase)
- SEC62 (SEC62 preprotein translocation factor)
- VANGL1 (VANGL planar cell polarity protein 1)
- KLF13 (KLF transcription factor 13)
- TMEM132E (transmembrane protein 132E)
- SZRD1 (SUZ RNA binding domain containing 1)
- SRGAP3 (SLIT-ROBO Rho GTPase activating protein 3)
- FHIP2B (FHF complex subunit HOOK interacting protein 2B)
- SYT11 (synaptotagmin 11)
- PPP1R16B (protein phosphatase 1 regulatory subunit 16B)
- PHC2 (polyhomeotic homolog 2)
- ZNF618 (zinc finger protein 618)
- PITPNM3 (PITPNM family member 3)
- CLYBL (citramalyl-CoA lyase)
- DLG2 (discs large MAGUK scaffold protein 2)
- NUFIP2 (nuclear FMR1 interacting protein 2)
- MYO5A (myosin VA)
- TFAP2B (transcription factor AP-2 beta)

Set: hsa-miR-525-3p
Link: http://www.targetscan.org/cgi-bin/targetscan/vert_70/targetscan.cgi?mirg=hsa-miR-525-3p
